microRNA set: Staphylococcus aureus infection
Species: Mus musculus
Database: miEAA, KEGG mature

microRNAs (28):
mmu-let-7e-5p, mmu-miR-1194, mmu-miR-124-3p, mmu-miR-127-3p, mmu-miR-129-5p, mmu-miR-148a-3p, mmu-miR-17-5p, mmu-miR-1912-3p, mmu-miR-1933-3p, mmu-miR-207, mmu-miR-27a-3p, mmu-miR-3074-2-3p, mmu-miR-3078-5p, mmu-miR-3097-3p, mmu-miR-31-5p, mmu-miR-335-3p, mmu-miR-342-3p, mmu-miR-343, mmu-miR-3473c, mmu-miR-377-3p, mmu-miR-3965, mmu-miR-431-5p, mmu-miR-466l-3p, mmu-miR-669e-5p, mmu-miR-692,
mmu-miR-717, mmu-miR-742-3p, mmu-miR-802-5p
